Organism: Mus musculus
Source: miEAA, NPInter precursor

microRNAs (1):
mmu-mir-212

microRNA set: NONMMUG016105
